Relations of Homo sapiens FAM228A in curated interaction databases, through Pathway Commons

FAM228A interacts with BYSL (IntAct/BioGRID) [PMID 32296183]; CCDC57 (IntAct/BioGRID) [PMID 32296183]; CDKN2D (IntAct/BioGRID) [PMID 32296183]; COX5B (IntAct/BioGRID) [PMID 32296183]; EAF1 (IntAct/BioGRID) [PMID 32296183]; ENKD1 (IntAct/BioGRID) [PMID 32296183]; FAM90A1 (IntAct/BioGRID) [PMID 32296183]; GYS1 (IntAct/BioGRID) [PMID 32296183]; HSF2BP (IntAct/BioGRID) [PMID 32296183]; IFNA21 (IntAct/BioGRID) [PMID 28514442, 33961781]; LMO2 (IntAct/BioGRID) [PMID 32296183]; LMO4 (IntAct/BioGRID) [PMID 32296183]; MLH1 (IntAct/BioGRID) [PMID 32296183]; PLEKHA7 (IntAct/BioGRID) [PMID 32296183]; PRKN (BioGRID) [PMID 35256949]; SAT1 (IntAct/BioGRID) [PMID 32296183]; SCNM1 (IntAct/BioGRID) [PMID 32296183]; SPANXN3 (IntAct/BioGRID) [PMID 32296183]; TNS2 (IntAct/BioGRID) [PMID 32296183]; ZNF76 (IntAct/BioGRID) [PMID 32296183].